Transcription factor: HOXD1 (homeobox D1)
Species: Homo sapiens
Database: ChEA3 tissue library, brain
Content: genes co-expressed with the factor in samples of this tissue

Co-expressed genes (299):
RP11-350E12.4, BP-2168N6.3, ADAM24P, AC006548.19, AC009977.1, AGXT2, BSPH1, CYP4F29P, HCST, RP1-281E18.1, LRRC30, ELOCP20, AGGF1P2, RP11-339D20.1, DAP3P1, RP1-106C24.1, GOLGA2P4, CD1D, CTD-2012J19.2, CYP2T1P, RAC1P7, TTC36, SOX14, AGGF1P1, FOLH1,
KLK6, NINJ2, REG4, MAG, HSPA2, PPP1R14A, AC104532.2, SEMA3B, GJB1, PSG6, MAL, GIMAP1-GIMAP5, RP11-874G11.1, TMSB10P2, DBNDD2, CMTM5, TMEM125, S1PR5, RNASE1, RP11-599B13.6, EFHD1, ARRDC2, RP3-401D24.1, CYP27A1, TNFSF12-TNFSF13,
HHATL, MUC2, RNH1, NTSR2, NELL1, RP11-96K14.1, PAQR6, NDUFS7, HEPN1, HLA-DQB1, CBR1, RP11-241J12.3, APOD, TSC22D4, SIRT2, TMC6, TFF1, VAMP7, GPR37, ADIRF, HNRNPDLP2, DEFA5, TTYH2, COX6A1, SLC48A1,
CNP, HOXA3, GSN, AL513122.2, DYNLT3P2, PBX3, GIMAP5, CDC42EP1, PLEKHB1, TPPP3, NACAD, MEIS3P1, BOK, RP11-157L3.6, ITLN1, CYP4F60P, MAP1LC3A, CYP2J2, FA2H, RAMP1, HOXA1, PHGR1, TBCB, SLC5A11, CD1C,
RGCC, CSRP1, CARNS1, DEFA6, TF, C3orf18, AC107081.1, CLRN3, CHRM3, AGPAT5, PADI2, MBP, VSIR, RGN, USH1C, AC007325.2, COPE, SNORC, APLP1, HOXB5, CYP4F33P, FAAH, HAPLN2, CAPN3, GALNT14,
RP11-325O24.5, TSSK6, CLDN5, PLPPR1, QDPR, HSPB8, RP11-325K19.3, DYSF, ARL2, RBP7, GUK1, MAP6D1, LHPP, CLEC4G, CDK2AP2P1, BIN1, ELOVL1, SEMA4D, RP11-463C14.1, ACADS, RAMP2, MOG, MAFIP, SLC31A2, TSPAN15,
COX4I1P2, QRSL1, GPRC5B, CNN2P3, SUN2, TMEM151A, VTI1BP2, ITGB5, F12, NDUFS8, AGT, PRCD, RHOG, RP11-1134I14.2, RP11-49P4.7, RASGEF1C, AC131097.4, HMGB1P15, LIN7B, SHISA4, SEPTIN4, SELENOW, RTKN, KIR2DS4, TECR,
MYOM1, CHADL, HIP1R, GPIHBP1, LRRC32, LAMP5, TMEM147, RP11-613G13.1, PCSK1N, SOX10, PLXNB3, RP11-23J9.6, OR51I1, GPR37L1, FAM238A, RP11-108O10.8, CRYAB, NEURL1, MT1M, PTGDS, COL9A2, CMPK2, SIRT4, CH17-232I21.1, TGFBR3L,
RP4-800G7.1, RNF220, XKRX, APLNR, RABAC1, RP11-174O3.3, IGSF8, COMT, TMEM63A, COX7A1, HOXC5, IPO13, GGACT, RP11-318K12.3, GPT, CEACAMP8, CLDN11, HAGHL, HMGB3P20, KLK1, GAL3ST1, DNAH17, RP11-474L11.3, TMBIM1, C10orf95,
PRDX5, MYRF, JOSD2, RAB4B, S100B, MCOLN1, LACC1, HDAC11, RP11-501M7.1, CRIP2, CD200R1, TMEM273, PPBP, NDUFA13, FAM178B, ECSIT, POLR2I, ADARB2, GPX4, PCSK2, PLAAT3, RP11-123J14.4, PI16, TMEM61, FBXL15,
CNDP1, TMEM171, FEZ1, RPL12P47, NIPAL4, RP11-559N14.6, PLAAT5, TMEM235, CD19, TSPAN1, SPINK4, RAB11B, APOC4, PLPP7, KIF13B, GPER1, PKD1L1, KIAA1755, RILP, AC004004.2, MAP4, RP11-293F5.8, AC008759.1, GJC2, RP1-15D7.1,
COCH, PIK3IP1, EML6, CTSF, PROKR2, PRR18, USP17L16P, CTB-164L20.1, TP53INP2, GLRA2, EGFL7, TM4SF4, DPP7, CD300LF, GLDN, FIS1, GAMT, CLTB, NDUFB8, PYGM, KLHL40, ATP6V0E2, TUBB4AP1, RPS6KA2
